Organism: Homo sapiens
Source: Enrichr library PFOCR Pathways 2023
Set type: genes read from a pathway figure of a published paper
Resource: https://pfocr.wikipathways.org/

Genes (12):
AR, CKS2, ERG, EZH2, MDM2, PC, PCX, PRUNE2, SMAD3, TH, ZFP217, ZNF217

Set: PMC5344005 F1
Study: PMC5344005
